primary ovarian insufficiency 13
Xenopus laevis, Alliance of Genome Resources disease annotations

A primary ovarian insufficiency that has material basis in homozygous mutation in the MSH5 gene on chromosome 6p21.

Identifier: DOID:0080870
Synonyms: POF13; premature ovarian failure 13
Parent terms: is a autosomal recessive disease; is a primary ovarian insufficiency
Evidence codes: IEA electronic annotation

Associated genes (1):
- msh5.L (mutS homolog 5 L homeolog): implicated via orthology, IEA based on MSH5 (Hsa)
